# protein monoubiquitination (GO:0006513)

Organism: Mus musculus
Source: miEAA, GO Annotations indirect mature

microRNAs (59):
- mmu-miR-105
- mmu-miR-106a-5p
- mmu-miR-106b-5p
- mmu-miR-124-3p
- mmu-miR-1264-3p
- mmu-miR-129-5p
- mmu-miR-149-5p
- mmu-miR-150-5p
- mmu-miR-15a-5p
- mmu-miR-17-5p
- mmu-miR-181a-5p
- mmu-miR-1897-5p
- mmu-miR-1912-3p
- mmu-miR-20a-5p
- mmu-miR-20b-5p
- mmu-miR-223-3p
- mmu-miR-24-3p
- mmu-miR-26a-5p
- mmu-miR-290a-5p
- mmu-miR-291a-3p
- mmu-miR-292a-5p
- mmu-miR-294-3p
- mmu-miR-295-3p
- mmu-miR-302a-3p
- mmu-miR-302b-3p
- mmu-miR-302d-3p
- mmu-miR-30e-5p
- mmu-miR-324-3p
- mmu-miR-329-3p
- mmu-miR-335-3p
- mmu-miR-340-5p
- mmu-miR-34b-5p
- mmu-miR-362-3p
- mmu-miR-362-5p
- mmu-miR-377-3p
- mmu-miR-381-3p
- mmu-miR-3969
- mmu-miR-466d-5p
- mmu-miR-466f-3p
- mmu-miR-466i-5p
- mmu-miR-466k
- mmu-miR-466l-5p
- mmu-miR-466q
- mmu-miR-467f
- mmu-miR-5101
- mmu-miR-5126
- mmu-miR-539-3p
- mmu-miR-539-5p
- mmu-miR-541-5p
- mmu-miR-669c-3p
- mmu-miR-669f-3p
- mmu-miR-693-3p
- mmu-miR-706
- mmu-miR-743a-3p
- mmu-miR-743b-3p
- mmu-miR-763
- mmu-miR-7b-5p
- mmu-miR-9-5p
- mmu-miR-93-5p
